# AVB(WBbt:0005841)

Organism: Caenorhabditis elegans
Source: WormEnrichr library Anatomic Associations WormBase 2018
Set type: genes associated with an anatomical structure

Genes (28):
unc-6, cam-1, dkf-1, grk-2, pef-1, ncam-1, rig-6, kel-8, acr-15, lgc-58, glr-1, pdf-1, lite-1, cho-1, rig-1, fax-1, unc-3, unc-7, add-1, unc-46, inx-19, unc-42, lgc-55, sra-11, rab-6.1,
ace-2, unc-17, unc-8
